Organism: Homo sapiens
Source: GenCC gene-disease validity submissions

Genes (1):
- VWF (von Willebrand factor): supportive (autosomal dominant, Orphanet) PMID:20301765

Disease: von Willebrand disease type 2A
Identifier: MONDO:0015628
